Organism: Homo sapiens
Source: Harmonizome dataset GO Biological Process Annotations
Set type: biological process
Association: gene-biological process associations from curated gene annotations
Measurement: association by literature curation

Genes (134):
- ACTR3 (actin related protein 3)
- AMIGO1 (adhesion molecule with Ig like domain 1)
- ANAPC2 (anaphase promoting complex subunit 2)
- APOA1 (apolipoprotein A1)
- APOE (apolipoprotein E)
- ARHGDIA (Rho GDP dissociation inhibitor alpha)
- ARHGEF7 (Rho guanine nucleotide exchange factor 7)
- ARPC2 (actin related protein 2/3 complex subunit 2)
- AXIN2 (axin 2)
- BAMBI (BMP and activin membrane bound inhibitor)
- BCL9L (BCL9 like)
- BMP2 (bone morphogenetic protein 2)
- BMPR2 (bone morphogenetic protein receptor type 2)
- BRAF (B-Raf proto-oncogene, serine/threonine kinase)
- C1QBP (complement C1q binding protein)
- CALR (calreticulin)
- CAMK2B (calcium/calmodulin dependent protein kinase II beta)
- CAPRIN1 (cell cycle associated protein 1)
- CAPRIN2 (caprin family member 2)
- CARMIL1 (capping protein regulator and myosin 1 linker 1)
- CDC42 (cell division cycle 42)
- CDH4 (cadherin 4)
- CDKL3 (cyclin dependent kinase like 3)
- CDKL5 (cyclin dependent kinase like 5)
- CIB1 (calcium and integrin binding 1)
- COL1A1 (collagen type I alpha 1 chain)
- CRB2 (crumbs cell polarity complex component 2)
- CTNNB1 (catenin beta 1)
- CUL7 (cullin 7)
- CUX1 (cut like homeobox 1)
- CUX2 (cut like homeobox 2)
- CXCL12 (C-X-C motif chemokine ligand 12)
- DAB2 (DAB adaptor protein 2)
- DIXDC1 (DIX domain containing 1)
- DMTN (dematin actin binding protein)
- DSCAM (DS cell adhesion molecule)
- EPB41L5 (erythrocyte membrane protein band 4.1 like 5)
- EPHA4 (EPH receptor A4)
- EZH2 (enhancer of zeste 2 polycomb repressive complex 2 subunit)
- FBXW8 (F-box and WD repeat domain containing 8)
- FGA (fibrinogen alpha chain)
- FGB (fibrinogen beta chain)
- FGG (fibrinogen gamma chain)
- FLNA (filamin A)
- FN1 (fibronectin 1)
- GCNT2 (glucosaminyl (N-acetyl) transferase 2 (I blood group))
- GDNF (glial cell derived neurotrophic factor)
- GLIPR2 (GLI pathogenesis related 2)
- GOLGA4 (golgin A4)
- GPRASP3 (G protein-coupled receptor associated sorting protein family member 3)
- GSK3B (glycogen synthase kinase 3 beta)
- IL1RAPL1 (interleukin 1 receptor accessory protein like 1)
- ILK (integrin linked kinase)
- ISLR2 (immunoglobulin superfamily containing leucine rich repeat 2)
- IST1 (IST1 factor associated with ESCRT-III)
- ITPKA (inositol-trisphosphate 3-kinase A)
- LEF1 (lymphoid enhancer binding factor 1)
- LIF (LIF interleukin 6 family cytokine)
- LIMK1 (LIM domain kinase 1)
- LIMS1 (LIM zinc finger domain containing 1)
- LPAR3 (lysophosphatidic acid receptor 3)
- LRP8 (LDL receptor related protein 8)
- MACF1 (microtubule actin crosslinking factor 1)
- MAP1B (microtubule associated protein 1B)
- MAPK9 (mitogen-activated protein kinase 9)
- MAPT (microtubule associated protein tau)
- MEGF8 (multiple EGF like domains 8)
- METRN (meteorin, glial cell differentiation regulator)
- MYADM (myeloid associated differentiation marker)
- MYOC (myocilin)
- NDEL1 (nudE neurodevelopment protein 1 like 1)
- NEFL (neurofilament light chain)
- NET1 (neuroepithelial cell transforming 1)
- NGF (nerve growth factor)
- NGFR (nerve growth factor receptor)
- NOTCH1 (notch receptor 1)
- NRP1 (neuropilin 1)
- NTN1 (netrin 1)
- NTRK2 (neurotrophic receptor tyrosine kinase 2)
- NTRK3 (neurotrophic receptor tyrosine kinase 3)
- NUMBL (NUMB like endocytic adaptor protein)
- OBSL1 (obscurin like cytoskeletal adaptor 1)
- OLFM1 (olfactomedin 1)
- OLFM4 (olfactomedin 4)
- PAFAH1B1 (platelet activating factor acetylhydrolase 1b regulatory subunit 1)
- PAK3 (p21 (RAC1) activated kinase 3)
- PAX2 (paired box 2)
- PAX8 (paired box 8)
- PLXNB1 (plexin B1)
- PLXNB2 (plexin B2)
- PREX1 (phosphatidylinositol-3,4,5-trisphosphate dependent Rac exchange factor 1)
- PTPRD (protein tyrosine phosphatase receptor type D)
- RAB11A (RAB11A, member RAS oncogene family)
- RAC1 (Rac family small GTPase 1)
- RAC3 (Rac family small GTPase 3)
- RELN (reelin)
- RGCC (regulator of cell cycle)
- RHOA (ras homolog family member A)
- RND2 (Rho family GTPase 2)
- ROBO1 (roundabout guidance receptor 1)
- ROBO2 (roundabout guidance receptor 2)
- RREB1 (ras responsive element binding protein 1)
- S100A10 (S100 calcium binding protein A10)
- SEMA4D (semaphorin 4D)
- SEMA5A (semaphorin 5A)
- SEMA7A (semaphorin 7A (JohnMiltonHagen blood group))
- SERPINB3 (serpin family B member 3)
- SHOX2 (SHOX homeobox 2)
- SKIL (SKI like proto-oncogene)
- SLIT2 (slit guidance ligand 2)
- SMAD1 (SMAD family member 1)
- SMAD2 (SMAD family member 2)
- SMAD3 (SMAD family member 3)
- SMAD4 (SMAD family member 4)
- SNAI1 (snail family transcriptional repressor 1)
- SRF (serum response factor)
- SS18L1 (SS18L1 subunit of BAF chromatin remodeling complex)
- STK11 (serine/threonine kinase 11)
- STK25 (serine/threonine kinase 25)
- TGFB1 (transforming growth factor beta 1)
- TGFB1I1 (transforming growth factor beta 1 induced transcript 1)
- TGFB2 (transforming growth factor beta 2)
- TGFB3 (transforming growth factor beta 3)
- TIAM1 (TIAM Rac1 associated GEF 1)
- TNFRSF12A (TNF receptor superfamily member 12A)
- TRIOBP (TRIO and F-actin binding protein)
- TRPV2 (transient receptor potential cation channel subfamily V member 2)
- TWF2 (twinfilin actin binding protein 2)
- TWIST1 (twist family bHLH transcription factor 1)
- VEGFA (vascular endothelial growth factor A)
- WNT3 (Wnt family member 3)
- WNT3A (Wnt family member 3A)
- WWTR1 (WW domain containing transcription regulator 1)
- ZNF703 (zinc finger protein 703)

Set: positive regulation of cell morphogenesis involved in differentiation
Any process that increases the frequency, rate or extent of cell morphogenesis contributing to cell differentiation. Cell morphogenesis involved in differentiation is the change in form (cell shape and size) that occurs when relatively unspecialized cells acquire specialized structural and/or functional features that characterize the cells, tissues, or organs of the mature organism or some other relatively stable phase of the organism's life history. (Gene Ontology, GO_0010770)
Link: http://amigo.geneontology.org/amigo/term/GO:0010770
